# HPF1

Organism: Homo sapiens
Source: miEAA, miRTarBase mature

microRNAs (2):
- hsa-miR-16-5p
- hsa-miR-15a-5p
